Organism: Mus musculus
Source: Enrichr library ENCODE Histone Modifications 2015
Set type: genes marked by a histone modification in a cell type, from ChIP-seq
Resource: http://genome.ucsc.edu/ENCODE/downloads.html

Genes (2000):
0610040B10Rik 1110059G10Rik 1500009L16Rik 1500012K07Rik 1600023N17Rik 1700003E16Rik 1700003M07Rik 1700025G04Rik 1700025N23Rik 1700027F09Rik 1700029H14Rik 1700030K09Rik 1700054A03Rik 1700054K19Rik 1700065J11Rik 1700066B17Rik 1700067G17Rik 1700088E04Rik 1700125G22Rik 1810010H24Rik 1810013A23Rik 1810030O07Rik 1810034E14Rik 1810055G02Rik 2010106C02Rik
2210408I21Rik 2310022A10Rik 2410002F23Rik 2410004I01Rik 2410124H12Rik 2510039O18Rik 2610035F20Rik 2700070H01Rik 2810001G20Rik 2900041M22Rik 3110045C21Rik 3930402G23Rik 4732490B19Rik 4930412B13Rik 4930425K10Rik 4930429B21Rik 4930444F02Rik 4930444M15Rik 4930444P10Rik 4930455B14Rik 4930478L05Rik 4930488L21Rik 4930503O07Rik 4930511M06Rik 4930550C14Rik
4930578M01Rik 4933402J15Rik 4933406J10Rik 4933427E11Rik 4933439K11Rik 5430440P10Rik Grp 6430548M08Rik 6430562O15Rik 8430423G03Rik 9030204H09Rik 9330158H04Rik 9330175E14Rik 9330175M20Rik 9430015G10Rik 9430021M05Rik 9430038I01Rik 9530059O14Rik 9530080O11Rik 9830166K06Rik A2m A330076C08Rik A430093F15Rik A730008H23Rik A730056A06Rik
A830018L16Rik A930005H10Rik A930011G23Rik AA387883 AA543186 Aadat Aass Aatf Aatk Abca6 Abca8b Abcb1a Abcb8 Abcc10 Abcc4 Abcc6 Abcf3 Abcg4 Ablim2 Acad12 Acat3 Accs Acd Acer2 Acot4
Acot5 Acoxl Acsf3 Acsm3 Acss3 Acta2 Actr6 Acvr2b Acy1 Acyp1 Adam5 Adap1 Adarb1 Adcy7 Adcyap1r1 Adgrv1 Adh5 Adhfe1 Adissp Adm Adora2b Adpgk Adprh Adprhl1 Adra1a
Adra1b Agbl2 Ahcy AI182371 AI316807 AI317395 AI429214 AI467606 AI597479 AI836003 Aimp2 Akain1 Akr1b8 Akr7a5 Aldh18a1 Aldh5a1 Aldoa Alg10 Alg11 Alg14 Alkal1 Alkal2 Alkbh3 Alkbh4 Alkbh6
Aloxe3 Mak Alpl Altre Alyref Amacr Amer3 Amigo1 Anapc11 Anapc15 Anapc2 Angptl1 Angptl2 Angptl4 Ank Ank1 Ankef1 Ankle1 Ankmy1 Ankra2 Ankrd42 Ankrd53 Ankrd55 Anks6 Ankub1
Antkmt Ap1b1 Ap3s2 Ap4b1 Apba1 Apbb3 Apela Apex1 Aqp3 Aqp8 Aqp9 Ar Arap1 Arhgap10 Arhgap4 Arhgap40 Arhgef25 Arhgef39 Arl11 Arl16 Arl6 Armc2 Armc9 Arsk Art5
Arv1 Asah1 Asb1 Asic1 Bnc1 Asic4 Atad3a Atad3aos Ate1 Atg4a Atp12a Atp13a5 Atp23 Atp5f1e Atp5mc1 Atp5pb Atp6v0e2 Atp6v1c2 AU023871 Aurkb AV039307 B3gnt5 B4galnt3 B4galt6 B930025P03Rik
B930059L03Rik Barx1 Barx2 Basp1 Batf3 Bbln Bbs10 Bbs7 BC002163 BC031181 BC048644 BC051628 BC055111 BC061194 BC068157 Bcas3 Bcl2l13 Bcl6b Bdh2 Bdkrb2 Bhlha15 Bloc1s3 Bloc1s5 Bltp1 Blvrb
Bmp15 Bnipl Boll Bpifb5 Brd9 Brf2 Bsn Bspry Bst2 Btbd10 Btbd19 Btbd2 Btc Btn2a2 Bub1b C030034I22Rik C130021I20Rik C130026L21Rik C130083M11Rik C1galt1c1 C1ql2 C1qtnf12 C1qtnf2 C1qtnf4 C4bp
Cabp7 Cabyr Cacna1c Cacna1h Cacna1i Cacnb2 Cadm4 Calml4 Calr3 Camk2n2 Carns1 Caskin1 Casp12 Castor1 Catsperz Cbs Cby1 Cc2d1a Cc2d1b Ccdc121rt3 Ccdc13 Ccdc138 Ccdc167 Ccdc171 Ccdc24
Ccdc28a Ccdc33 Ccdc39 Ccdc57 Ccdc66 Ccdc74a Ccdc81 Ccdc83 Ccdc89 Cchcr1 Ccn4 Ccn5 Ccnb1 Ccne1 Ccnf Cd164l2 Cd180 Cd1d1 Cd200l1 Cd248 Cd274 Cd300lg Cd320 Cdc123 Cdc25c
Cdc50b Cdc7 Cdh24 Cdk11b Cdk20 Cdk5rap3 Cdkl2 Cdkl3 Cdkn1a Cdkn3 Cebpz Celf5 Cemip Cenpa Cenpe Cenpf Cenpw Cep112 Cep128 Cep131 Cep19 Cep20 Cep295 Cep41 Cep70
Cep78 Cep89 Cercam Cerox1 Ces1g Ces2e Cfap20dc Cfap299 Cfap300 Cfap410 Cfap43 Cfap44 Cfap58 Cfap65 Cfap70 Cfap74 Chac1 Chac2 Chaf1b Chek1 Chia1 Chil3 Chodl Chp2 Chrdl1
Chrm2 Chrna4 Chst10 Chsy3 Cibar2 Cimap1b Ciz1 Ckap2 Ckmt1 Cldn11 Cldn23 Clec2l Clec3b Clhc1 Clmb Clstn2 Clstn3 Clybl Cnbd2 Cnih2 Cnksr1 Cnn2 Cnr1 Cog5 Col13a1
Col23a1 Col25a1 Col8a1 Col8a2 Colgalt2 Commd10 Commd5 Cope Coq6 Coro1b Cox10 Cox15 Cox18 Coxfa4l3 Cpe Cplane2 Cpt1c Creld2 Crhr1 Crispld1 Crispld2 Crmp1 Crppa Crtap Cryl1
Csad Ctla2a Ctsf Ctsh Ctsw Ctxn2 Ctxnd1 Cubn Cuedc2 Cul9 Cutc Cwh43 Cxcl1 Cxcr3 Cyb561d2 Cyb5r2 Cybrd1 Cygb Cyp24a1 Cyp27a1 Cyp2s1 Cyp3a13 Cyp4b1-ps2 Cyp4f13 Cyp4f39
Czib D030025P21Rik D130043K22Rik D530049I02Rik D5Ertd605e D630003M21Rik D630041G03Rik D630045J12Rik D7Ertd443e D930020B18Rik Dab1 Dapk2 Dcaf12l2 Dck Dclk3 Dcn Dctn6 Ddost Ddx31 Ddx49 Ddx51 Degs2 Dennd10 Dennd4b Dennd6b
Depdc1a Depdc1b Depdc5 Deup1 Dgat2 Dgcr6 Dgkg Dgki Dhdds Dhfr Dhtkd1 Dhx30 Dhx35 Dhx8 Diaph3 Dio3 Dipk1b Diras1 Diras2 Dis3 Dkc1 Dkk3 Dkkl1 Dlg3 Dlgap3
Dlx4 Dmac2l Dmap1 Dmrt3 Dmtn Dmxl2 Dnah1 Dnah11 Dnah7a Dnah7b Dnai3 Dnajb14 Dnajb2 Dnajc10 Dnm1 Dok2 Dpcd Dpep1 Dph5 Dpp7 Drp2 Dpysl5 Dqx1 Dram1 Drc11
Drc2 Drc5 Drosha Dscc1 Dsn1 Dtwd1 Dus4l Dusp18 Dxo Dydc1 Dync2h1 Dync2i1 Dynlt1b Dynlt2b Dysf E130006D01Rik E130008D07Rik E130215H24Rik E2f7 E330013P04Rik E530011L22Rik Ecd Ecrg4 Ecsit Ect2
Edf1 Ednrb Efcab12 Efemp2 Efhb Efhc1 Efhc2 Eftud2 Egfem1 Ehhadh Eif2b1 Eif3i Eif3k Eif5a2 Elac2 Ell3 Elovl4 Elovl7 Elp6 Emb Eno2 Eno4 Enpp2 Enpp5 Entpd7
Entr1 Entrep3 Eomes Epha10 Ephb2 Ephx4 Epn3 Epo Erc2 Ercc3 Ercc6l2 Ercc8 Ereg Erfe Erich1 Erich6 Erlin2 Erln Esf1 Esm1 Esr2 Esrp1 Esrrg Evi5 Evpl
Exosc10 Exph5 Eya4 F2rl3 Fa2h Faap20 Faap24 Fabp7 Fam114a1 Fam131a Fam131b Fam131c Fam149b Fam184b Fam20a Fam220a Fam228b Fam237b Fam81a Fam89a Fanca Fance Fanci Fancm Farp2
Farsb Fbl Fbxl16 Fbxo39 Fbxo4 Fbxo41 Fbxo44 Fbxo5 Fchsd1 Fdxr Ferry3 Fgd4 Fgf1 Fgf22 Fgfr2 Fgfr4 Fgl2 Fhip1b Fhit Fhl2 Fibcd1 Filip1l Flt3 Fn3k Fndc3c1
Fndc5 Fndc7 Foxd2 Foxe1 Foxf2 Foxj1 Foxred2 Fra10ac1 Frmd5 Frmpd1 Frrs1l Frzb Fsip1 Ftx Fubp3 Fuom Fyb2 Fzd9 G0s2 Gabpb2 Gabrd Gad1 Azin2 Gal Gal3st3
Galnt14 Galnt5 Galnt6 Galntl5 Gapvd1 Garem2 Gata2 Gata3un Gata4 Gatm Gbp10 Gbp2 Gbp6 Gbp8 Gcgr Gdap1l1 Gdap2 Rgs16 Gdf10 Gdf7 Gemin6 Gfra3 Ggcx Ggt6 Ggt7
Gjb1 Gjc1 Gk5 Glis1 Glrb Gm10190 Gm10790 Gm11468 Gm11627 Gm12695 Gm12830 Gm13315 Gm13749 Gm14204 Gm15408 Gm15471 Gm15760 Gm15941 Gm16023 Gm16861 Gm1720 Gm19345 Gm19710 Gm1976 Gm20750
Gm2109 Gm266 Gm3336 Gm3716 Gm6213 Gm973 Gm9767 Gm9899 Gmds Gmppb Gnb1l Gng4 Gnpnat1 Got1 Gpalpp1 Gpat3 Gpatch3 Gpatch4 Gpc2 Gpc5 Gphr Gpn1 Gpn3 Gpr143 Gpr156
Gpr20 Gpr21 Gprc6a Gprin1 Gpx3 Gpx7 Grb14 Greb1 Grid1 Grik5 Grin1 Gsdmd Gsdme Gstm4 Gstm5 Gstm6 Gsto1 Gtf2h1 Gtf2h3 Gtf2h4 Gtf2h5 Gtf3a Gtf3c4 Guca2a Gucy1a2
Gulo Gusb H2-Ab1 H2-Q2 H2-T13 H2ac10 H2ac22 H2bc12 H2bc15 H2bc22 H2bc9 H3c1 H4c11 Hal Hand2 Haus2 Hck Ppox Hcst Hdac3 Hdhd3 Hdhd5 Hectd2 Helq Helz
Henmt1 Hes2 Hes7 Hgs Hgsnat Hirip3 Hjurp Hopx Hoxa6 Hoxb2 Hoxc10 Hoxc9 Hoxd3 Hoxd3os1 Hoxd8 Hpcal4 Hpdl Hpn Hps4 Hrh1 Hrh4 Hs3st3b1 Hs3st6 Hsp90aa1 Hspa1l
Hspb6 Hspbp1 Htr1b Htr6 Htr7 Hvcn1 Ica1l Ido1 Ifi213 Ifi44 Ifitm5 Ift38 Ift52 Ift56 Ift70b Ift74 Ift81 Igf2bp1 Igf2os Igsf10 Igsf9 Ik Ikbke Ikzf4 Il10ra
Il18bp Il20ra Il23a Il2ra Il4i1 Ildr1 Ildr2 Immp1l Ing5 Insm1 Insyn1 Ints2 Iqgap2 Irak4 Isg20 Isg20l2 Isl1 Isy1 Isyna1 Itga4 Itgb3bp Itgb4 Itpa Jakmip1 Jakmip3
Jmjd7 Jpt2 Kat5 Katnal1 Katnal2 Kazn Kbtbd11 Kbtbd12 Kbtbd4 Kcna2 Kcna3 Kcna7 Kcnc1 Kcnd3 Kcng3 Kcng4 Elk1 Kcnj10 Kcnj11 Kcnj12 Kcnk12 Kcnma1 Kcnn1 Kcnq5 Kcnrg
Kcns3 Kctd16 Kctd4 Kctd7 Kdm8 Khk Kif17 Kif18b Kif19a Kif22 Kif24 Kif26b Kif2c Kif3a Kif5c Kif6 Klc3 Klf8 Klhdc8b Klhdc9 Klhl12 Klhl22 Klhl31 Klhl33 Klk8
Klrb1c Kmt5a Knstrn Kremen2 Krt83 Ksr2 Kxd1 Kyat1 L1cam L2hgdh L3mbtl1 L3mbtl4 Lag3 Lamb2 Lancl1 Larp6 Lclat1 Ldhd Lekr1 Leng8 Letmd1 Lgals12 Lgi4 Lhfpl5 Lhx2
Lhx4 Limd2 Limk1 Lin28b Lin7b Tgs1 Lingo4 Lins1 Lipt1 Tbx1 Lman1l Lman2l Lncbate3 LOC100503496 Loxl4 Lpcat3 Lrfn1 Lrp10 Lrr1 Lrrc10b Lrrc14 Lrrc20 Lrrc23 Lrrc27 Lrrc36
Lrrc3b Lrrc61 Lrrc73 Lrrc8e Lrrc9 Lrrn1 Lrrtm3 Lrwd1 Lsamp Lsg1 Lsm2 Lsm7 Ltbp4 Ltf Lyar Lynx1 Lypd1 Lypd6 Lypla2 Lyset Lzts3 Mab21l3 Maged2 Magohb Man1b1
Man2c1 Map1a Map6d1 Map7 Mapk15 Mapk8ip2 Marchf10 Marchf11 Mark1 Mars1 Marveld2 Mast1 Matk Matn3 Mbd4 Mblac2 Mbnl1 Lpcat4 Mcc Mcidas Mctp2 Mcub Mdc1 Mdn1 Meaf6
Med16 Med29 Medag Mef2b Mei4 Meiob Meis2 Meis3 Mettl1 Mettl13 Mettl25b Mfap3l Mfng Mgarp Mgat5b Mgmt Mia2 Micos13 Mier1 Cblif Mir1199 Mir138-2 Mir149 Mir152 Mir1904
Mir1943 Mir1967 Mir202 Mir223hg Mir3069 Mir3093 Mir3107 Mir486 Mir5098 Mir5126 Mir574 Mir674 Mir686 Mir688 Mir762 Mirlet7c-1 Mis18a Mixl1 Mknk1 Mlf1 Mlf2 Mlh3 Mlip Mmachc Mmp16
Mmp23 Mn1 Mns1 Mnx1 Moap1 Mogat2 Mogs Morn4 Mospd4 Moxd1 Mphosph6 Mpv17 Mre11a Mrgpra9 Mri1 Mroh5 Mrpl13 Mrpl37 Mrpl39 Mrpl43 Mrpl45 Mrpl46 Mrpl50 Mrps11 Mrps16
Mrps18c Mrps27 Mrto4 Msc Msh5 Msrb3 Msto1 Msx2 Mt3 Mtarc1 Mtbp Mterf2 Mtfr2 Mtg2 Mtor Mtss2 Mturn Mvk Mx1 Mx2 Mxra8 Myadml2 Myh10 Myh14 Myl9
Myo18b Myo19 Myo5b Naaa Nacc1 Nadsyn1 Nalf1 Nars1 Nat10 Nat8f1 Ncan Ncmap Ndst4 Ndufa10 Ndufaf1 Ndufaf2 Ndufaf5 Ndufaf7 Ndufaf8 Ndufb5 Ndufs3 Ndufs5 Ndufs6 Ndufv1 Nedd8
Nedd9 Neil2 Neil3 Nek2 Nek3 Nek4 Nell1 Nes Neto1 Neu2 Neurog1 Neurog3 Nf1 Nfatc2 Nfkbib Nhsl2 Niban1 Nicn1 Nipal1 Nipal4 Nkain4 Nkrf Nkx2-2 Nkx2-5 Nkx3-1
Nkx3-2 Nkx6-1 Nln Nlrc3 Nmb Nme5 Nmu Noc4l Noct Nog Nol10 Nol8 Noto Npas2 Npas3 Npl Npr1 Nptx2 Npw Npy4r Nqo1 Nr1h3 Nr2c2ap Nradd Nrde2
Nrip3 Nrm Nsd2 Nsdhl Nsrp1 Nt5c Nt5c1a Nt5c2 Nt5e Nt5m Ntf3 Ntrk2 Nubp1 Nudt18 Nudt5 Nudt8 Nufip1 Numbl Nup133 Nup37 Nup85 Nup93 Nvl Nxph3 Nxph4
Oas1b Oas1c Odad4 Ogdhl Ogfod2 Ogfod3 Olfml2a Oplah Oprd1 Or13j1 Orm1 Orm2 Osbp2 Oscp1 Osgep Osgepl1 Otulinl Otx1 Ovca2 Ovol1 Ovol2 P2ry2 P4htm Pacrg Padi1
Padi2 Pak1ip1 Pakap Pals2 Panx1 Papss2 Paqr4 Paqr5 Paqr6 Paqr9 Pard6a Parpbp Pax3 Pbxip1 Pcbd1 Pcbp4 Pcdh9 Pcdhac2 Pced1a Pcgf1 Pclaf Pcsk1 Pcsk9 Pde10a Pde11a
Pde4b Pde6d Pde8b Pdp2 Pdss1 Pdxk-ps Pdzd9 Pdzrn3 Pex11g Pex12 Pex3 Pf4 Pfn3 Pgbd5 Pgls Pgpep1l Phax Phb1 Phf11 Phgr1 Phlda2 Phox2a Phtf1 Phtf1os Phyhip
Phyhipl Pid1 Pidd1 Pigbos1 Pigg Pigr Pigu Pigw Pigx Pigyl Pik3ca Pip4p1 Pitx2 Pitx3 Pkdcc Pkia Pkp1 Pla2g4b Pla2r1 Platr26 Plcb3 Plcl2 Plcxd2 Pld1 Pld3
Pld5 Plek2 Plekha7 Plekhs1 Plgrkt Plpp7 Plppr1 Plppr5 Plrg1 Pls1 Ccn3 Pmaip1 Pmpca Pnck Pnma1 Pnma2 Pnpla1 Pnpla8 Pnpt1 Pogk Pola2 Pold3 Poldip2 Polg Poll
Polr1h Polr1has Polr2f Polr2k Polrmt Pomt1 Porcn Pou3f3 Ppara Ppcs Ppef2 Ppfia2 Ppfia3 Ppfia4 Ppih Ppil4 Ppp1r21 Ppp1r36 Ppp2r1b Ppp2r3c Ppp4r4 Pramel12 Prelid3a Prf1 Prg4
Prickle3 Prkaa1 Prkn Prkra Prkrip1 Prlh Prmt5 Prnp Procr Prok2 Prokr1 Prom2 Prr18 Prr7 Prrg2 Prrg3 Prrt4 Prss35 Prss41 Prss53 Psat1 Psmb1 Psmg1 Pter Ptger2
Pgf Ptgr1 Ptpdc1 Ptpn18 Ptpn5 Ptprt Ptrh1 Pus1 Pus3 Pus7l Pvt1 Pwp2 Pxylp1 Pycr1 Qars1 Qrfp Qrsl1 Qtgal Qtrt2 Rab11fip4 Rab19 Rab27b Rab33a Rab36 Rab37
Rab3d Rab40b Rab42 Rab8a Rab9b Rabep2 Rabggta Rabl2 Rad1 Rad54b Raet1a Rai2 Ranbp6 Rap1gap Rapgef4 Rapgefl1 Rapsn Rarg Rasal1 Rasgef1c Rasgrf1 Rasgrp2 Rasl12 Rassf6 Raver1
Rbakdn Rbfa Rbm3os Rbm42 Rbm46os Rbpms2 Rce1 Rec8 Reln Rem1 Rflnb Rfx4 Rfx6 Rgl2 Rgl3 Rgma Rgs10 Rgs4 Rgs5 Rgs7 Rhbdl2 Rhbg Rhobtb3 Rhov Rhpn1
Rinl Cck Rmi2 Rmp24 Rnaseh2a Rnf144b Rnf157 Rnf207 Rnf227 Rnf25 Rnls Rnpc3 Robo3 Rogdi Rpap3 Rpf2 Rpl13 Rpl14 Rpl22l1 Rpp25 Rpph1 Rps19bp1 Rps27a Rps4l Rpusd1
Rrad Rrn3 Rsad1 Rsph9 Rspo1 Rtkn2 Rtn1 Rtn4ip1 Rtn4r Rundc3a Runx2 Rxfp4 Saal1 Sack1g Sall3 Sap30bp Sarm1 Sars2 Sass6 Sbspon Scaper Scara3 Scara5 Scg3 Scg5
Scgb3a2 Scn5a Scn9a Sco2 Scrn2 Scrt2 Sct Scube2 Sdhaf1 Sdk2 Sdr39u1 Sec31b Secisbp2 Sel1l3 Selenbp2 Sema3e Sema3f Sema4a Sema4g Septin12 Septin4 Serac1 Serpind1 Sertm1 Sez6
Sez6l Sf3b6 Sfmbt1 Sfn Sfrp4 Sft2d3 Sgpp2 Sgtb Sh2b2 Sh3bgr Sh3bgrl2 Sh3gl2 Sh3rf3 Shc4 Shd Shisa3 Shisa4 Shisa6 Shisa9 Shisal2a Shisal2b Shkbp1 Shpk Shq1 Shroom1
Sirt2 Sirt6 Skic3 Skic8 Skor1 Slc10a4 Slc12a5 Slc13a3 Slc13a5 Slc16a11 Slc16a5 Slc19a2 Slc19a3 Slc25a1 Slc25a10 Slc25a12 Slc25a19 Slc25a30 Slc25a48 Slc26a5 Slc27a1 Slc27a2 Slc29a2 Slc29a4 Slc32a1
Slc35a3 Slc35a4 Slc35f3 Slc35h1 Slc37a2 Slc37a4 Slc38a12 Slc38a6 Slc39a11 Slc39a2 Slc46a2 Slc47a1 Slc4a4 Slc4a5 Slc60a2-ps1 Slc66a1 Slc67a2 Slc7a5 Slc9a8 Slc9b1 Slf1 Slfn9 Slpi Smc2 Smc2os
Smim30 Smim33 Smim43 Smim48 Smoc1 Smpd3 Snai1 Snap91 Sncb Sncg Snhg17 Snora44 Snora52 Snora61 Snord100 Snord104 Snord61 Snord71 Snord96a Snrnp40 Snrpc Snrpg Snupn Snx9 Soat2
Sorcs1 Sord Sowahb Sox14 Sox2 Sox8 Spaca9 Spag1 Spag6 Spata4 Spata6 Spata7 Spats1 Spc25 Spdl1 Spef1l Speg Spg7 Spidr Spink2 Spink4 Spmap2l Spmip3 Sppl2b Spr
Spsb3 Spsb4 Srbd1 Srd5a2 Srd5a3 Srpk3 Srpra Srpx Ssna1 St6galnac2 Stk10 Stk26 Stk32a Stk32c Stoml2 Ston2 STRA13 Stx16 Stx18 Stx4a Sult4a1 Sun3 Suox Surf1 Surf2
Surf6 Susd4 Suv39h2 Svop Syn2 Syne3 Syp Sypl2 Syt13 Syt14 Syt7 Syt9 Tac1 Taco1 Tada2a Taf6 Tafa3 Tagln3 Tal2 Tanc2 Tapbpl Tars3 Tas2r126 Tbc1d10c Tbc1d16
Tbc1d32 Tbx20 Tbx3os1 Tbx4 Tc2n Tceanc Tcf19 Tcf3 Tcof1 Tctn2 Tctn3 Tdrkh Teddm1a Tekt1 Tekt3 Tekt4 Tent5b Tepsin Tert Tex22 Tex54 Tfb1m Tfcp2l1 Tfdp1 Tfr2
Tgfbrap1 Tgm5 Thbs2 Them5 Them7 Thoc1 Thop1 Thsd1 Thumpd1 Thy1 Ticam2 Ticrr Tifa Timm10 Timm44 Timm8a1 Timmdc1 Tle2 Tm6sf2 Tm7sf2 Tmc5 Tmco1 Tmco6 Tmed1 Tmeff2
Tmem108 Tmem117 Tmem128 Tmem129 Tmem130 Tmem145 Tmem147 Tmem151a Tmem151b Tmem161b Tmem184c Tmem19 Tmem209 Tmem218 Tmem220 Tmem221 Tmem229b Tmem230 Tmem234 Tmem237 Tmem240 Tmem42 Tmem54 Tmem67 Tmem68
Tmem69 Tmod2 Tmtc4 Tnfaip6 Tnfaip8 Tnfaip8l3 Tnfrsf13c Tnfrsf18 Tnfrsf19 Tnfrsf23 Tnfsf11 Tnip3 Tomm40 Tomm40l Tonsl Top6bl Tox3 Tpd52l1 Tpgs2 Tph1 Tpk1 Tprkb Traf7 Trappc12 Trappc9
Trex2 Trib2 Trim2 Trim36 Trim37 Trim45 Trim68 Triobp Trip6 Trmt13 Trmt6 Trmt61a Trnau1ap Tro Trpc6 Trpm2 Tsga10 Tshr Tshz2 Tspan31 Tspan33 Ttbk2 Ttc13 Ttc19 Ttc27
Ttc29 Ttc34 Ttc36 Ttc38 Ttc8 Ttc9 Ttyh1 Tuba1b Tubb2b Tubb3 Tufm Twist2 Txn2 Tyw1 Tyw3 Ube2t Ube3d Uevld Ufsp2 Ugt1a7c Uhrf1 Uncx Uqcc2 Uqcc6 Uqcrq
Urm1 Usp13 Usp2 Usp20 Usp51 Utp15 Utp20 Utp25 Uvssa Vamp8 Vangl2 Vax2 Vgll2 Vipr2 Vma12 Vps25 Vps28 Vps51 Vps8 Vwa2 Vwa7 Wdr17 Wdr19 Wdr24 Wdr3
Wdr31 Wdr46 Wdr54 Wdr55 Wdr73 Wdr89 Wdr90 Wfs1 Wif1 Wnt9b Wwox Xk Xkr4 Xpnpep1 Xrcc1 Xrcc2 Xrcc5 Xylb Yeats4 Yif1a Yipf1 Yju2b Ypel1 Ypel4 Ythdc2
Zar1 Zbed4 Zbtb3 Zbtb47 Zbtb49 Zbtb7c Zbtb8b Zbtb9 Zc2hc1c Zcchc17 Zcchc18 Zdhhc12 Zdhhc4 Zer1 Zfand2b Zfhx2 Zfp101 Zfp108 Zfp109 Zfp128 Zfp13 Zfp189 Zfp229 Zfp235 Zfp273
Zfp28 Zfp286 Zfp316 Zfp369 Zfp383 Zfp385a Zfp397 Zfp414 Zfp429 Zfp444 Zfp454 Zfp455 Zfp457 Zfp493 Zfp516 Zfp523 Zfp579 Zfp59 Zfp595 Zfp599 Zfp607a Zfp61 Zfp612 Zfp646 Zfp661
Zfp738 Zfp773 Zfp777 Zfp781a Zfp783 Zfp784 Zfp804b Zfp81 Zfp85 Zfp85os Zfp865 Zfp872 Zfp933 Zfp937 Zfp942 Zfp943 Zfp963 Zfr2 Zic2 Zim1 Zkscan16 Zmat4 Zmynd15 Zswim5 Zswim7

Gene set: H3K4me1 lung mm9
